GO term: lysosomal lumen acidification
Species: Saccharomyces cerevisiae S288C
Database: Gene Ontology annotations
Description: Any process that reduces the pH of the lysosomal lumen, corresponding to an increase in hydrogen ion concentration.
Identifier: GO:0007042
Synonyms: lysosome pH reduction
Parent terms: is a vacuolar acidification
Aspect: biological process
Evidence codes: IBA biological aspect of ancestor

Shown not to apply (1):
- VMA13 (H(+)-transporting V1 sector ATPase subunit H): involved in, IBA
